Putrescine iModulon
Pseudomonas putida KT2440, iModulonDB, dataset precise321

Function: Polyamine metabolism
Category: Carbon
Method: independent component analysis of an RNA expression compendium
Expression variance explained: 0.42%

Member genes:
- PP_0596: Omega-amino acid--pyruvate aminotransferase [Coenzyme transport and metabolism]
- mmsA-I (PP_0597): methylmalonate-semialdehyde dehydrogenase [Energy production and conversion]
- puuP (PP_1229): putrescine permease [Amino acid transport and metabolism]
- puuB (PP_2448): gamma-glutamylputrescine oxidase [Amino acid transport and metabolism]
- PP_3598: Peptidase C26 [Function unknown]
- kauB (PP_5278): 4-guanidinobutyraldehyde dehydrogenase [Energy production and conversion]
- PP_5279: conserved protein of unknown function [Function unknown]
